# Fanconi renotubular syndrome 1

Organism: Mus musculus
Source: Alliance of Genome Resources disease annotations
Evidence codes: IEA electronic annotation

A Fanconi syndrome that has material basis in heterozygous mutation in the GATM gene on chromosome 15q21.

Associated genes (1):
- Gatm (glycine amidinotransferase (L-arginine:glycine amidinotransferase)): implicated via orthology, IEA based on GATM (Hsa)

Identifier: DOID:0080757
Synonyms: FRTS1
Parent terms: is a autosomal dominant disease; is a Fanconi syndrome
